Organism: Mus musculus
Source: Gene Ontology annotations
Aspect: molecular function
Evidence codes: IBA biological aspect of ancestor; IDA direct assay; IEA electronic annotation; ISO sequence orthology

Genes annotated directly (4):
- Art2b (ADP-ribosyltransferase 2b): enables, IEA
- Art5 (ADP-ribosyltransferase 5): enables, IDA PMID:8703012
- Sarm1 (sterile alpha and HEAT/Armadillo motif containing 1): enables, IDA PMID:28334607; IEA; IBA; ISO
- Sir2l1 (SIR2 antiphage like 1): enables, IEA; ISO

GO term: NAD+ nucleosidase activity
Catalysis of the reaction: NAD+ + H2O = ADP-D-ribose + nicotinamide + H+.
Identifier: GO:0003953
Synonyms: beta-NAD(+) glycohydrolase activity; diphosphopyridine nucleosidase activity; DPNase activity; NAD glycohydrolase activity; NAD nucleosidase activity; NAD(+) glycohydrolase activity
Parent terms: is a hydrolase activity, hydrolyzing N-glycosyl compounds
